ZNF701 (zinc finger protein 701)
Homo sapiens, ChEA3 tissue library, pancreas

Content: genes co-expressed with the factor in samples of this tissue

Co-expressed genes (300):
ZNF808, ZNF586, ZNF525, ZNF766, TPM3P9, ZNF347, ZNF490, ZNF417, ZNF160, IGSF6, SANBR, ZNF765, SYNE3, ZNF430, RASGRP4, ZNF75A, MEFV, CLEC7A, ZNF813, RP11-44F14.1, ANKRD44, ANKRD36BP2, DNAI4, ELF2, CPPED1,
ZNF124, METTL25, FBXW7, ZNF394, MGA, SYNE1, ZNF841, LILRA2, ZFP14, ZNF611, ZNF225, ARL11, ZNF426, ABRAXAS1, ITK, DISC1, CRPPA, H2BC4, NHSL2, ZNF549, INPP5B, CCDC66, LAX1, ATAD2B, WHAMMP3,
ARHGAP15, IKZF3, CFP, BCLAF3, ZNF432, ZNF528, ZNF544, CTD-2245F17.3, PLB1, LY9, ANKAR, H4C5, SMG1P1, CCDC7, CARD8, RABGAP1L, H2BC15, ZBTB37, TAF8, PRAM1, RP11-632K20.7, ZNF761, RIPOR2, INO80D, SPECC1,
ZNF551, ZNF101, ZNF431, ZNF557, UTRN, GFOD1, NCKAP1L, PHACTR2, MAN1A2, ATF7IP2, PARGP1, NLRC3, MLH3, TRIM38, ZNF880, RC3H1, RNF168, HACD4, KLRK1, LRRC25, UNC13C, RP11-403I13.4, KIAA0586, SLC1A6, POC1B,
CA13, SCIMP, ZNF440, CEACAM3, CCDC180, PHC3, MYO1F, GPR18, ZNF141, MEI1, ZNF418, MTRNR2L8, PREX2, SSH2, SHROOM4, H2AC8, SMG1P3, TGM5, RNF125, IPCEF1, PIK3R5, DOCK8, SHE, H4C2, PYHIN1,
CTB-159G17.4, VAV1, PPP1R12A, ZNF836, KLHL6, IMPG2, ZNF234, GPR65, ZNF460, CHD9, STK10, UBAP2, USP15, CLHC1, MYO9A, CRLF3, ZC3H6, RP11-484L7.2, SMG1P5, AK9, KANSL1L, SLF2, ST6GAL2, MDM4, STK4,
ZNF816, GS1-124K5.2, TTC16, HP, RCSD1, BCL11B, ZNF600, ZNF675, RELL1, ZNF28, ZBP1, SETDB2, BRWD1, ANKRD12, CD160, TESPA1, INKA2, IL12RB1, TRAPPC3L, TXK, ART4, H4C6, H2BC18, EPSTI1, RP11-582E3.4,
ARHGAP10, C1orf162, H2AC20, ZNF564, USP3, ARHGAP30, CD180, ZNF850, RO60, ATXN7L1, GIMAP2, EVI5, PIK3CG, UBXN2A, GMEB1, P2RY13, AC005086.3, NMUR1, SDHAP1, SPN, MPHOSPH9, SIGLEC10, DOCK2, GIMAP1, DNASE1L3,
H2AC21, SLC24A1, ZNF383, TET2, SBSPON, IL16, SENP7, ADAMTS6, ZNF714, ZNF573, PUS7L, CCL14, KMO, CDKAL1, CEP192, CHN2, CRTAM, SCLT1, DENND1B, CYTH4, ZNF154, CCDC91, FCN1, ZNF587B, AP4S1,
ACVR2A, PTPRC, CEACAM21, RFTN2, FCAR, ZC3H12D, PALMD, ZNF321P, TNIK, ZNF605, CCDC30, ZEB2, SNX20, MTR, PSTPIP1, ZNF506, MYO1G, ZNF264, FLI1, FGR, LINS1, LILRA6, ZNF250, MCTP2, AIF1,
HAVCR2, GZMA, AL356053.1, RP11-176H8.1, FPR1, ZNF366, PTPN22, AL078584.1, ZNF644, CEP162, CTD-2547E10.6, CXCR2, TDRD3, CD244, TULP4, SH2D1B, BANP, DEPDC5, TCEANC, MAPKAPK5, CR1, ZNF451, FLACC1, IL21R, CD28,
EVI2B, STON2, EFCAB6, TRAF3IP3, TPO, INPP5D, KLRB1, TRIM10, IRAK3, BMS1P1, CARINH, FCGR3A, RP1-34B20.21, TMEM71, TYROBP, ARAP2, KLRC4-KLRK1, USP33, ADGRE3, HRH2, C11orf21, TCEANC2, LYPD5, IRF8, ZBTB3
